very-long-chain enoyl-CoA reductase activity
Aspergillus nidulans FGSC A4, Gene Ontology annotations

Catalysis of the reaction: a very-long-chain 2,3-saturated fatty acyl-CoA + NADP+ = a very-long-chain (2E)-enoyl-CoA + H+ + NADPH. This reaction is the fourth (reduction) step of the four-step fatty acid elongation cycle in the endoplasmic reticulum that extends fatty acids of C-16 or longer with an additional 2-C unit.

Identifier: GO:0102758
Parent terms: is a oxidoreductase activity, acting on the CH-CH group of donors, NAD or NADP as acceptor
Aspect: molecular function
Evidence codes: IBA biological aspect of ancestor; IEA electronic annotation

Genes annotated directly (1):
- ANIA_01968 (trans-2-enoyl-CoA reductase (NADPH) TSC13): enables, IBA; IEA
